# Cancer stem cell, Undefined, Fibrosarcoma

Organism: Homo sapiens
Source: CellMarker 2.0
Tissue: Undefined
Condition: Fibrosarcoma

Marker genes (8):
- ABCG2 (ATP binding cassette subfamily G member 2 (JR blood group)): review (PMID 33188876)
- ALDH: review (PMID 33188876)
- NANOG (Nanog homeobox): review (PMID 33188876)
- Nestin: review (PMID 25940879)
- NGFR (nerve growth factor receptor): reported as CD271; review (PMID 33188876)
- POU5F1 (POU class 5 homeobox 1): review (PMID 25940879)
- PROM1 (prominin 1): reported as CD133; review (PMID 25940879, 33188876)
- SOX2 (SRY-box transcription factor 2): review (PMID 33188876)

Papers: Nestin as a marker of cancer stem cells. Cancer science 2015 (PMID 25940879) | Designing precision medicine panels for drug refractory cancers targeting cancer stemness traits. Biochimica et biophysica acta. Reviews on cancer 2020 (PMID 33188876)
